L-fucose mutarotase activity
Danio rerio, Gene Ontology annotations

Catalysis of the reaction: alpha-L-fucose = beta-L-fucose.

Identifier: GO:0036373
Parent terms: is a racemase and epimerase activity, acting on carbohydrates and derivatives
Aspect: molecular function
Evidence codes: IEA electronic annotation

Genes annotated directly (1):
- fuom (fucose mutarotase): enables, IEA
